# Stem cell, Undefined, Hepatocellular Carcinoma

Organism: Homo sapiens
Source: CellMarker 2.0
Tissue: Undefined
Condition: Hepatocellular Carcinoma

Marker genes (1):
- LGR5 (leucine rich repeat containing G protein-coupled receptor 5): experiment (PMID 34666996)

Cell Ontology: CL:0000034
Papers: A Combinatorial CRISPR-Cas9 Screen Identifies Ifenprodil as an Adjunct to Sorafenib for Liver Cancer Treatment. Cancer research 2021 (PMID 34666996)
